GO term: 5-hydroxy-L-tryptophan decarboxylase activity
Species: Mus musculus
Database: Gene Ontology annotations
Description: Catalysis of the reaction: 5-hydroxy-L-tryptophan + H+ = CO2 + serotonin.
Identifier: GO:0036467
Parent terms: is a aromatic-L-amino-acid decarboxylase activity
Aspect: molecular function
Evidence codes: IEA electronic annotation; ISO sequence orthology; ISS sequence or structural similarity

Genes annotated directly (1):
- Ddc (dopa decarboxylase): enables, ISS; ISO; IEA
